# DLK-IN-1

Organism: Homo sapiens
Source: Probes & Drugs

Targets (8):
- FLT3 (fms related receptor tyrosine kinase 3): biochemical pActivity 6.15
- MAP3K10 (mitogen-activated protein kinase kinase kinase 10): biochemical pActivity 5.1
- MAP3K12 (mitogen-activated protein kinase kinase kinase 12): biochemical pActivity 8.72; cellular pActivity 7.42
- MAP3K13 (mitogen-activated protein kinase kinase kinase 13): cellular pActivity 6.34
- MAP3K9 (mitogen-activated protein kinase kinase kinase 9): biochemical pActivity 5.23
- NTRK1 (neurotrophic receptor tyrosine kinase 1): biochemical pActivity 5.81
- PAK4 (p21 (RAC1) activated kinase 4): biochemical pActivity 6.17
- STK16 (serine/threonine kinase 16): biochemical pActivity 5.82
